apoptotic process in bone marrow cell (GO:0071839)
Mus musculus, miEAA, GO Annotations indirect mature

microRNAs (1):
- mmu-miR-15a-5p
